Organism: Danio rerio
Source: FishEnrichr library Anatomy GeneRIF
Set type: genes linked to the term through PubMed papers that mention both

Genes (10):
brca2, etv4, etv5a, irx3b, mecom, notch1a, osr1, wnt8a, wt1a, wwtr1

Gene list: nephron progenitor
